Organism: Sus scrofa
Source: Gene Ontology annotations
Aspect: biological process
Evidence codes: IEA electronic annotation

Genes annotated directly (1):
- ATP13A2 (ATPase cation transporting 13A2): involved in, IEA

Further genes annotated to more specific terms (4):
LAPTM5, LRP2, MARCHF2, USP8

GO term: regulation of lysosomal protein catabolic process
Any process that modulates the frequency, rate or extent of lysosomal protein catabolic process.
Identifier: GO:1905165
Synonyms: regulation of cellular protein breakdown in lysosome; regulation of cellular protein catabolic process in lysosome; regulation of cellular protein catabolism in lysosome; regulation of cellular protein degradation in lysosome; regulation of lysosomal protein catabolism; regulation of lysosomal protein degradation
Parent terms: is a regulation of protein catabolic process in the vacuole
Regulates: regulates lysosomal protein catabolic process
Child terms with annotated genes: negative regulation of lysosomal protein catabolic process (1); positive regulation of lysosomal protein catabolic process (3)
